GO term: negative regulation of catecholamine secretion
Species: Macaca mulatta
Database: Gene Ontology annotations
Description: Any process that stops, prevents, or reduces the frequency, rate or extent of the regulated release of a catecholamine.
Identifier: GO:0033604
Synonyms: down regulation of catecholamine secretion; down-regulation of catecholamine secretion; downregulation of catecholamine secretion
Parent terms: is a regulation of catecholamine secretion; is a negative regulation of amine transport; is a negative regulation of secretion by cell
Regulates: negatively regulates catecholamine secretion
Child terms with annotated genes: negative regulation of norepinephrine secretion (3); negative regulation of dopamine secretion (1)
Aspect: biological process
Evidence codes: IBA biological aspect of ancestor; IEA electronic annotation

Genes annotated directly (2):
- CHGA (chromogranin A): involved in, IBA
- SYT4 (synaptotagmin 4): involved in, IEA

Further genes annotated to more specific terms (4):
ADRA2A, ADRA2B, ADRA2C, SYT11
